Organism: Danio rerio
Source: Gene Ontology annotations
Aspect: molecular function
Evidence codes: IBA biological aspect of ancestor; IEA electronic annotation; ISS sequence or structural similarity

Genes annotated directly (3):
- impdh1a: enables, IEA; IBA
- impdh1b: enables, IEA; IBA
- impdh2: enables, IEA; ISS; IBA

GO term: IMP dehydrogenase activity
Catalysis of the reaction: inosine 5'-phosphate + NAD+ + H2O = xanthosine 5'-phosphate + NADH + H+.
Identifier: GO:0003938
Parent terms: is a oxidoreductase activity, acting on the CH-OH group of donors, NAD or NADP as acceptor
